autosomal dominant nonsyndromic deafness 3B
Homo sapiens, Rat Genome Database disease ontology annotations

An autosomal dominant nonsyndromic deafness that has material basis in mutation in the GJB6 gene on chromosome 13q12.

Identifier: DOID:0110565
Synonyms: autosomal dominant deafness 3B; AUTOSOMAL DOMINANT NONSYNDROMIC HEARING LOSS 3B; DFNA3B
Parent terms: is a autosomal dominant nonsyndromic deafness
Evidence codes: EXP inferred from experiment; IAGP association of genotype and phenotype

Genes annotated directly (1):
- GJB6 (gap junction protein beta 6): EXP from CTD; IAGP from OMIM; IAGP from ClinVar PMID:10471490; 11 more
